GOCC_POSTSYNAPTIC_DENSITY_INTRACELLULAR_COMPONENT
Homo sapiens, MSigDB 2026.2.Hs, GO cellular component

postsynaptic density, intracellular component

Exact source: GO:0099092

Members (22):
- ACTN2 (actinin alpha 2)
- BAIAP2 (BAR/IMD domain containing adaptor protein 2)
- CFL1 (cofilin 1)
- CRIPT (CXXC repeat containing interactor of PDZ3 domain)
- CTNNA2 (catenin alpha 2)
- CTNNB1 (catenin beta 1)
- DLG4 (discs large MAGUK scaffold protein 4)
- FABP5 (fatty acid binding protein 5)
- FAM81A (family with sequence similarity 81 member A)
- FYN (FYN proto-oncogene, Src family tyrosine kinase)
- GRIA1 (glutamate ionotropic receptor AMPA type subunit 1)
- GRID2IP (Grid2 interacting protein)
- IQSEC1 (IQ motif and Sec7 domain ArfGEF 1)
- PRR7 (proline rich 7, synaptic)
- PSD (pleckstrin and Sec7 domain containing)
- PTEN (phosphatase and tensin homolog)
- PTK2B (protein tyrosine kinase 2 beta)
- SH3GL3 (SH3 domain containing GRB2 like 3, endophilin A3)
- SLC30A1 (solute carrier family 30 member 1)
- TANC1 (tetratricopeptide repeat, ankyrin repeat and coiled-coil containing 1)
- TNIK (TRAF2 and NCK interacting kinase)
- USP6 (ubiquitin specific peptidase 6)
